# G protein-coupled receptors, Class C orphans

Organism: Homo sapiens
Source: HGNC gene groups

This set contains class C 'orphan' G protein coupled receptors where the endogenous ligand(s) is not known.

Members (7):
- GPRC5A (G protein-coupled receptor class C group 5 member A)
- GPRC5D (G protein-coupled receptor class C group 5 member D)
- GPRC5C (G protein-coupled receptor class C group 5 member C)
- GPR158 (G protein-coupled receptor 158)
- GPR179 (G protein-coupled receptor 179)
- GPR156 (G protein-coupled receptor 156)
- GPRC5B (G protein-coupled receptor class C group 5 member B)

Identifier: HGNC group 285
Parent terms: subgroup of G protein-coupled receptors, Class C metabotropic glutamate/pheromone
